Organism: Homo sapiens
Source: miEAA, GO Annotations indirect mature

microRNAs (36):
- hsa-miR-4758-3p
- hsa-miR-320a-3p
- hsa-miR-16-5p
- hsa-miR-520c-3p
- hsa-miR-4723-5p
- hsa-miR-5699-5p
- hsa-miR-6798-5p
- hsa-miR-218-5p
- hsa-miR-3189-5p
- hsa-miR-6870-5p
- hsa-miR-6765-3p
- hsa-miR-765
- hsa-miR-7845-5p
- hsa-miR-7111-5p
- hsa-miR-4716-3p
- hsa-miR-7106-5p
- hsa-miR-3150b-3p
- hsa-miR-5698
- hsa-miR-3126-5p
- hsa-miR-6764-5p
- hsa-miR-6770-3p
- hsa-miR-4467
- hsa-miR-96-5p
- hsa-miR-34a-5p
- hsa-miR-6825-5p
- hsa-miR-6875-5p
- hsa-miR-1-3p
- hsa-miR-7109-5p
- hsa-miR-455-3p
- hsa-miR-1915-3p
- hsa-miR-615-3p
- hsa-miR-4784
- hsa-miR-6873-5p
- hsa-miR-6794-5p
- hsa-miR-1260b
- hsa-miR-744-5p

microRNA set: regulation of polysome binding (GO:1905696)
